regulation of cytoplasmic stress granule assembly
Gallus gallus, Gene Ontology annotations

Any process that modulates the rate, frequency or extent of cytoplasmic stress granule assembly, the aggregation, arrangement and bonding together of proteins and RNA molecules to form a cytoplasmic stress granule.

Identifier: GO:0062028
Parent terms: is a regulation of organelle assembly
Regulates: regulates cytoplasmic stress granule assembly
Child terms with annotated genes: negative regulation of cytoplasmic stress granule assembly (3)
Aspect: biological process
Evidence codes: IEA electronic annotation

Genes annotated directly (2):
- IGF2BP1 (insulin like growth factor 2 mRNA binding protein 1): involved in, IEA
- PRKAA2 (protein kinase AMP-activated catalytic subunit alpha 2): involved in, IEA

Further genes annotated to more specific terms (3):
G3BP1 A0A8V1AJI2 USP10
